# Inflammatory cancer-associated fibroblast, Pancreas, Pancreatic adenocarcinoma

Organism: Homo sapiens
Source: CellMarker 2.0
Tissue: Pancreas
Condition: Pancreatic adenocarcinoma

Marker genes (3):
- ACTA2 (actin alpha 2, smooth muscle): review (PMID 34040169)
- IL6 (interleukin 6): review (PMID 34040169)
- CXCL12 (C-X-C motif chemokine ligand 12): review (PMID 34040169)

Papers: Single-cell RNA sequencing in pancreatic cancer. Nature reviews. Gastroenterology & hepatology 2021 (PMID 34040169)
